# positive regulation of termination of RNA polymerase II transcription

Organism: Rattus norvegicus
Source: Gene Ontology annotations
Aspect: biological process
Evidence codes: ISO sequence orthology; ISS sequence or structural similarity

Any process that activates or increases the frequency, rate or extent of termination of RNA polymerase II transcription.

Genes annotated directly (1):
- Wnk1 (WNK lysine deficient protein kinase 1): involved in, ISS; ISO

Further genes annotated to more specific terms (4):
Prr3 Ppp1r10 Ppp1ca Setx

Identifier: GO:1904595
Synonyms: positive regulation of RNA 3'-end formation by RNA polymerase II; positive regulation of RNA polymerase II transcription termination; positive regulation of transcription termination from Pol II promoter; positive regulation of transcription termination from RNA polymerase II promoter; up regulation of RNA 3'-end formation by RNA polymerase II; up regulation of RNA polymerase II transcription termination
Parent terms: is a positive regulation of termination of DNA-templated transcription; is a regulation of termination of RNA polymerase II transcription
Regulates: positively regulates termination of RNA polymerase II transcription
Child terms with annotated genes: positive regulation of termination of RNA polymerase II transcription, poly(A)-coupled (4)
